microRNA set: AP001053.11
Species: Homo sapiens
Database: miEAA, NPInter precursor

microRNAs (3):
hsa-mir-122, hsa-mir-196a-2, hsa-mir-98
